Hepatitis, Alcoholic
Homo sapiens, Comparative Toxicogenomics Database

Identifier: MESH:D006519

Marker or mechanism genes (5):
- CCL5 (C-C motif chemokine ligand 5): PMID 12586603
- CXCL8 (C-X-C motif chemokine ligand 8): PMID 26220752
- STS (steroid sulfatase): PMID 26220752
- SULT1E1 (sulfotransferase family 1E member 1): PMID 26220752
- TNF (tumor necrosis factor): PMID 12586603
